FoxO family signaling
Rattus norvegicus, NCI-Nature Pathway Interaction Database, Enrichment Map gene sets

Note: members projected from human orthologs

Genes (46):
Akt1, Bcl2l11, Bcl6, Cat, Ccnb1, Cdk2, Cdkn1b, Chuk, Crebbp, Csnk1a1, Csnk1d, Csnk1e, Csnk1g1, Csnk1g2, Csnk1g3, Ctnnb1, Faslg, Fbxo32, Foxo1, Foxo3, Foxo4, G6pc1, Gadd45a, Ikbkb, Mapk10,
Mapk8, Mapk9, Mst1, Plk1, Rala, Ralb, Ran, Rbl2, Sfn, Sgk1, Sirt1, Skp2, Sod2, Usp7, Xpo1, Ywhab, Ywhae, Ywhag, Ywhah, Ywhaz, Zfand5
